# GO0048619 embryonic hindgut morphogenesis

Organism: Homo sapiens
Source: miEAA, miRWalk GO mature

microRNAs (14):
hsa-miR-103a-3p, hsa-miR-10a-5p, hsa-miR-124-3p, hsa-miR-125b-5p, hsa-miR-1260b, hsa-miR-142-3p, hsa-miR-149-5p, hsa-miR-16-5p, hsa-miR-192-5p, hsa-miR-215-5p, hsa-miR-222-3p, hsa-miR-335-5p, hsa-miR-423-3p, hsa-miR-760
